# Cardiomegaly

Organism: Homo sapiens
Source: Enrichr library DisGeNET
Set type: genes associated with a disease
Resource: https://www.disgenet.org

Genes (158):
ABCC9 ACE ACTA2 ADM ADRA1B ADRA2A ADRA2C AGT AGTR1 AHR AKAP5 AKT1 AKT3 AOC1 ATP2A2 ATXN7 B3GAT3 CABIN1 CAMK2D CAV1 CAV3 CCND2 CDKN1C CHST3 CLIC2
CORIN CPT1A CPT1B CPT2 CRP CTF1 CYP11B2 CYP1A1 CYP1B1 CYP2E1 DMD EDN1 ELN FBN1 FGF2 FHL2 FIG4 FOXE3 FUCA1 GAA GAB1 GAS6 GATA4 GBA1 GLRX3
GNPTAB GRK2 GSK3B H19 H19-ICR HBB HDAC2 HDAC4 HEXB HFE HIF1A HMOX1 HRC HTR2B HYMAI IDH2 IFIH1 IGF1 IGF2 IL18 IL1B ITPR2 JUP KCNJ8 KCNQ1
KCNQ1OT1 LAMP2 LATS2 LBR LIF LOX MAPK1 MAPK3 MFAP5 MFN2 MIR21 MT2A MYBPC3 MYH11 MYLK MYOCD MYOZ2 NAGA NAGLU NEK9 NEU1 NFATC4 NKX2-5 NOS3 NPPA
NPPB NPR1 NSD1 PAM16 PARP1 PEX7 PHYH PIK3CG PLAGL1 PLD1 PLD2 POMC PPARA PPARD PPP3CB PRKAA2 PRKAG2 PRKCA PRKCB PRKCZ PRKG1 PSMB8 RBCK1 RCAN1 REN
RRAD SCN5A SHC1 SIRT4 SIRT6 SLC17A5 SLC22A5 SLC2A4 SLC9A1 SMAD3 SOD2 SRC STAT3 STK11 TAPT1 TGFB2 TGFB3 TGFBR1 TGFBR2 THRB TNF TNNI3 TNNT2 TP53 TRIM63
TRPC1 TTR UCP2 VAC14 VCAM1 VCL YWHAQ ZIC3
